Transcription factor: Sp1 (Sp1 transcription factor) (part 2 of 3)
Species: Rattus norvegicus
Database: TFLink, small- and large-scale evidence

Targets, continued:
Gng5, Gng8, Gngt2, Gnl1, Gnl2, Gnl3, Gnl3l, Gnpat, Gnpnat1, Gnptg, Gnrhr, Golga1, Golga2, Golga3, Golga4, Golga7, Golgb1, Golim4, Golm1, Golm2, Golph3, Golph3l, Golt1b, Gon4l, Gon7,
Gopc, Gorab, Gorasp1, Gorasp2, Gosr1, Gosr2, Got1, Got2, Gpaa1, Gpalpp1, Gpam, Gpank1, Gpat3, Gpat4, Gpatch1, Gpatch11, Gpatch2, Gpatch2l, Gpatch3, Gpatch4, Gpbp1, Gpc2, Gpc4, Gpcpd1, Gpd1,
Gpd1l, Gphra, Gpi, Gpkow, Gpld1, Gpn1, Gpn2, Gpn3, Gpr107, Gpr108, Gpr137, Gpr137b, Gpr137c, Gpr146, Gpr155, Gpr157, Gpr158, Gpr160, Gpr161, Gpr176, Gpr180, Gpr183, Gpr3, Gpr39, Gpr61,
Gprc5c, Gps1, Gps2, Gpsm2, Gpt, Gpt2, Gpx1, Gpx3, Gpx4, Gramd1a, Gramd1c, Gramd2b, Gramd4, Grb14, Grb2, Grb7, Grem2, Grhpr, Grina, Gripap1, Grk4, Grk6, Grn, Grpel1, Grpel2,
Grsf1, Grtp1, Gsap, Gsc, Gsdmd, Gsdme, Gsk3a, Gsk3b, Gskip, Gspt2, Gsr, Gss, Gsta4, Gsta5, Gsta6, Gstcd, Gstk1, Gstm1, Gstm2, Gstm4, Gstm7, Gsto1, Gsto2, Gstp1, Gstp3,
Gstt1, Gstt3, Gstz1, Gtf2a1, Gtf2a2, Gtf2e1, Gtf2e2, Gtf2f1, Gtf2f2, Gtf2h1, Gtf2h2, Gtf2h4, Gtf2h5, Gtf2i, Gtf2ird1, Gtf3a, Gtf3c1, Gtf3c2, Gtf3c3, Gtf3c4, Gtf3c5, Gtf3c6, Gtpbp1, Gtpbp10, Gtpbp2,
Gtpbp3, Gtpbp4, Gtpbp8, Gtse1, Gucd1, Gucy1b2, Guf1, Guk1, Gulo, Gusb, Gxylt1, Gyg1, Gypc, Gys1, Gys2, Gzf1, H1f1, H1f4, H1f5, H2ac12, H2ac18, H2ac20, H2ac21, H2ac4, H2afx,
H2az1, H2az2, H2bc12, H2bc21, H2bc27, H2bc3, H3c15, H3f3b, H4c2, H6pd, Haao, Habp2, Habp4, Hacd2, Hacd3, Hace1, Hacl1, Hacl2, Hadh, Hadha, Hagh, Haghl, Hamp, Hand2, Hao1,
Hao2, Hap1, Hapstr1, Hapstr2, Harbi1, Hars1, Hars2, Haspin, Hat1, Haus3, Haus4, Haus6, Haus7, Haus8, Hax1, Hbegf, Hbp1, Hbs1l, Hcar2, Hccs, Hcfc1, Hcfc1r1, Hcfc2, Hcls1, Hcn3,
Hdac1, Hdac10, Hdac11, Hdac2, Hdac4, Hdac7, Hdac8, Hddc3, Hdgf, Hdgfl2, Hdgfl3, Hdhd2, Hdhd3, Hdhd5, Hdip1, Hdlbp, Heatr3, Heatr4, Heatr5a, Heatr5b, Heatr6, Hebp1, Hebp2, Hectd1, Hectd2,
Hectd3, Heg1, Helb, Helq, Helt, Helz, Helz2, Hemk1, Herc1, Herc2, Herc3, Herc4, Herpud1, Herpud2, Hes1, Hes6, Hexa, Hexb, Hexd, Hexim1, Hexim2, Hey1, Hey2, Hfe, Hgd,
Hgfac, Hgh1, Hhex, Hhipl1, Hibadh, Hibch, Hic1, Hic2, Hid1, Hif1a, Hif1an, Higd1a, Higd2a, Hikeshi, Hint1, Hint2, Hint3, Hip1, Hip1r, Hipk1, Hipk3, Hira, Hirip3, Hist1h1c, Hist1h2ac,
Hist1h2af, Hist1h2bh, Hist1h2bl, Hist1h2bo, Hist1h2bq, Hjurp, Hjv, Hk2, Hltf, Hlx, Hm13, Hmbs, Hmces, Hmg20a, Hmg20b, Hmga1, Hmga2, Hmgb2, Hmgcl, Hmgcr, Hmgn2-ps4, Hmgn3, Hmgn5, Hmmr, Hmox1,
Hmox2, Hmx1, Hnf1a, Hnf1b, Hnf4g, Hnrnpa0, Hnrnpa1, Hnrnpa3, Hnrnpc, Hnrnpd, Hnrnpdl, Hnrnpf, Hnrnph1, Hnrnph3, Hnrnpk, Hnrnpl, Hnrnpll, Hnrnpm, Hnrnpr, Hnrnpu, Hnrnpul1, Hnrnpul2, Hoga1, Homer1, Homer3,
Hook1, Hook2, Hoxb4, Hoxb7, Hoxc13, Hoxc5, Hoxc8, Hoxd8, Hoxd9, Hp1bp3, Hpcal1, Hpd, Hpdl, Hpf1, Hpn, Hps1, Hps4, Hps5, Hps6, Hpx, Hras, Hrh3, Hrob, Hs1bp3, Hs2st1,
Hs3st1, Hs3st3a1, Hs3st3b1, Hs3st6, Hs6st1, Hsbp1, Hscb, Hsd11b2, Hsd17b10, Hsd17b11, Hsd17b12, Hsd17b2, Hsd17b4, Hsd17b7, Hsd17b8, Hsd3b7, Hsdl2, Hsf1, Hsf2, Hsf2bp, Hsf4, Hsp90aa1, Hsp90ab1, Hsp90b1, Hspa13,
Hspa14, Hspa1a, Hspa1b, Hspa1l, Hspa2, Hspa4, Hspa4l, Hspa5, Hspa8, Hspa9, Hspb1, Hspb6, Hspb8, Hspb9, Hspbap1, Hspbp1, Hspd1, Hspe1, Hsph1, Htatip2, Htatsf1, Htra1, Htra2, Htt, Hunk,
Hus1, Hvcn1, Hyal1, Hyal2, Hyal3, Hycc1, Hydin, Hyi, Hykk, Hyou1, Hypk, Iah1, Iars2, Iba57, Ica1, Icam1, Icam2, Icam4, Icam5, Ice1, Ice2, Icoslg, Id1, Id2, Id3,
Id4, Ide, Idh2, Idh3a, Idh3b, Idh3g, Idi1, Idnk, Ids, Idua, Ier3, Ier5, Ier5l, Iffo1, Iffo2, Ifgga2l2, Ifi27, Ifi27l2a, Ifi30, Ifi47, Ifih1, Ifit3, Ifitm1, Ifitm10, Ifitm2,
Ifitm3, Ifnar1, Ifngr1, Ifngr2, Ifnlr1, Ifrd1, Ifrd2, Ift122, Ift140, Ift20, Ift22, Ift25, Ift27, Ift38, Ift43, Ift46, Ift54, Ift56, Ift57, Ift70b, Ift74, Ift80, Ift88, Iftap, Igbp1,
Igf1, Igf1r, Igf2, Igf2bp1, Igf2bp2, Igf2bp3, Igf2r, Igfals, Igfbp1, Igfbp2, Igfbp3, Igfbp4, Igfbp7, Ighmbp2, Igsf11, Igsf3, Igsf5, Igsf8, Igsf9, Igsf9b, Ihh, Ik, Ikbip, Ikbkb, Ikbke,
Ikzf5, Il10rb, Il12a, Il13ra1-ps1, Il15ra, Il17b, Il17d, Il17ra, Il17rb, Il17rc, Il17rd, Il1r1, Il1rap, Il1rl2, Il1rn, Il22ra1, Il33, Il3ra, Il4r, Il6r, Ilf2, Ilf3, Ilk, Ilkap, Ilrun,
Immt, Imp3, Imp4, Impa1, Impa2, Impact, Impdh1, Impdh2, Inafm1, Inava, Incenp, Ing2, Ing3, Ing4, Ing5, Inhbc, Inhbe, Inhca, Inip, Inka1, Ino80c, Ino80e, Inpp1, Inpp4a, Inpp5a,
Inpp5b, Inpp5e, Inpp5f, Inpp5k, Inppl1, Insig1, Insig2, Insl6, Insr, Insrr, Ints10, Ints11, Ints13, Ints14, Ints15, Ints2, Ints3, Ints4, Ints5, Ints6, Ints6l, Ints7, Ints8, Ints9, Intu,
Ip6k2, Ipmk, Ipo13, Ipo4, Ipo5, Ipo7, Ipo9, Ipp, Ippk, Iqcb1, Iqcc, Iqce, Iqch, Iqgap1, Iqgap2, Iqgap3, Iqsec2, Irak1, Irak1bp1, Irak2, Irak3, Irak4, Ireb2, Irf1, Irf2bp1,
Irf2bp2, Irf2bpl, Irf3, Irf4, Irf5, Irf6, Irf7, Irf8, Irf9, Irgm, Irgq, Irs1, Irs2, Irs3, Irx1, Irx2, Irx3, Irx5, Isca1, Isca2, Iscu, Isg15, Isg20l2, Isl1, Isl2,
Isoc2a, Isoc2b, Ist1, Isy1, Isyna1, Itfg1, Itfg2, Itga1, Itga2, Itga3, Itga6, Itga7, Itga8, Itgav, Itgb1, Itgb1bp1, Itgb3, Itgb4, Itih1, Itih3, Itih4, Itm2b, Itm2c, Itpa, Itpk1,
Itpka, Itpkb, Itpkc, Itpr1, Itpr3, Itprid2, Ivd, Ivns1abp, Iws1, Iyd, Izumo1, Izumo4, Jade1, Jade2, Jag1, Jagn1, Jak2, Jak3, Jam3, Jarid2, Jcad, Jdp2, Jkamp, Jmjd1c, Jmjd4,
Jmjd6, Jmjd7, Jmjd8, Jmy, Josd1, Josd2, Jph1, Jpt1, Jpt2, Jrk, Jrkl, Jtb, Jun, Junb, Jund, Jup, Kank2, Kank3, Kansl3, Kars1, Kat14, Kat2a, Kat5, Kat6a, Kat7,
Kat8, Katna1, Katnal2, Katnb1, Katnbl1, Kazald1, Kbtbd2, Kbtbd4, Kbtbd6, Kcna3, Kcna7, Kcnab2, Kcnab3, Kcnb1, Kcnc3, Kcnh2, Kcnh4, Kcnj10, Kcnj11, Kcnj4, Kcnj8, Kcnk5, Kcnn3, Kcnq1, Kcnq3,
Kcnt2, Kctd1, Kctd10, Kctd11, Kctd13, Kctd15, Kctd18, Kctd19, Kctd2, Kctd20, Kctd3, Kctd5, Kctd6, Kctd7, Kctd9, Kdelr1, Kdelr2, Kdm1a, Kdm1b, Kdm2a, Kdm3a, Kdm3b, Kdm4a, Kdm4b, Kdm4c,
Kdm4d, Kdm5a, Kdm5b, Kdm5c, Kdm5d, Kdm6a, Kdm8, Kdr, Kdsr, Keap1, Kgd4, Khdc4, Khdrbs1, Khdrbs2, Khk, Khnyn, Khsrp, Kiaa0319l, Kiaa0586, Kiaa0825, Kiaa1191, Kiaa1549, Kiaa1614, Kiaa1671, Kics2,
Kidins220, Kif11, Kif12, Kif13a, Kif13b, Kif15, Kif16b, Kif17, Kif18a, Kif18b, Kif19, Kif1b, Kif1c, Kif20a, Kif21b, Kif22, Kif23, Kif24, Kif26a, Kif26b, Kif27, Kif2a, Kif2c, Kif3a, Kif3b,
Kif3c, Kif4a, Kif5a, Kif5b, Kif5c, Kif7, Kifap3, Kifbp, Kifc1, Kifc2, Kin, Kiss1r, Kit, Kitlg, Kiz, Klc1, Klc2, Klc3, Klc4, Klf10, Klf11, Klf12, Klf13, Klf14, Klf15,
Klf16, Klf2, Klf3, Klf4, Klf5, Klf6, Klf9, Klhdc1, Klhdc10, Klhdc2, Klhdc3, Klhdc4, Klhdc7a, Klhdc8a, Klhdc9, Klhl10, Klhl11, Klhl15, Klhl17, Klhl2, Klhl20, Klhl21, Klhl22, Klhl25, Klhl26,
Klhl28, Klhl29, Klhl32, Klhl34, Klhl36, Klhl42, Klhl7, Klhl8, Klhl9, Klre1, Klrg2, Kmo, Kmt2b, Kmt2c, Kmt2e, Kmt5b, Kmt5c, Knstrn, Kntc1, Kpna2, Kpna3, Kpna4, Kpna5, Kpna6, Kpnb1,
Kptn, Krcc1, Kri1, Krit1, Krr1, Krt18, Krt2, Krt8, Krtap31-1, Ksr1, Kxd1, Kyat3, Kynu, L2hgdh, L3hypdh, L3mbtl2, Lactb2, Lad1, Lag3, Lage3, Lama5, Lamc1, Lamc2, Lamp1, Lamp2,
Lamtor1, Lamtor2, Lamtor3, Lamtor4, Lamtor5, Lancl1, Lap3, Laptm4a, Laptm4b, Large1, Large2, Larp1, Larp1b, Larp7, Lars1, Lars2, Lasp1, Lats1, Layn, Lbh, Lbp, Lca5, Lclat1, Lcmt1, Lcmt2,
Lcn4l2, Lcor, Lctl, Ldaf1, Ldah, Ldb1, Ldha, Ldhb, Ldhd, Ldlr, Ldlrap1, Leap2, Lekr1, Lemd3, Leng1, Leng8, Leng9, Leo1, Leprot, Leprotl1, Letm1, Letm2, Letmd1, Lgals2, Lgals8,
Lgals9, Lgalsl, Lgi4, Lgmn, Lgr4, Lgr6, Lhfpl6, Lhfpl7, Lhpp, Lhx2, Lhx3, Lhx4, Lhx9, Lias, Lifr, Lig1, Lig3, Lig4, Lima1, Limch1, Limd1, Limd2, Limk1, Limk2, Lims1,
Lin37, Lin52, Lin7a, Lin7b, Lin7c, Lipa, Lipc, Lipt1, Lipt2, Litaf, Lix1l, Llgl1, Llgl2, Llph, Lman1, Lman2, Lman2l, Lmbr1l, Lmbrd1, Lmbrd2, Lmcd1, Lmf1, Lmf2, Lmln, Lmna,
Lmnb1, Lmnb2, Lmntd2, Lmo2, Lmo3, Lmo4, Lmo7, Lmtk2, Lnx2, LOC100362981, LOC100363782, LOC100365958, LOC100910554, LOC100912365, LOC102551267, LOC102555635, LOC103691261, LOC103691310, LOC103694537, LOC362863, LOC498339, LOC500712, LOC501233, LOC680222, Lonp1,
Lonp2, Lonrf1, Loxl3, Loxl4, Lpar1, Lpar2, Lpar6, Lpcat1, Lpcat2, Lpcat3, Lpcat4, Lpgat1, Lpin2, Lratd1, Lrba, Lrch1, Lrch4, Lrfn4, Lrg1, Lrif1, Lrig2, Lrig3, Lrp1, Lrp10, Lrp11,
Lrp3, Lrp4, Lrp8, Lrpap1, Lrpprc, Lrr1, Lrrc1, Lrrc10b, Lrrc14, Lrrc20, Lrrc24, Lrrc27, Lrrc28, Lrrc29, Lrrc3, Lrrc30, Lrrc32, Lrrc4, Lrrc40, Lrrc41, Lrrc42, Lrrc45, Lrrc46, Lrrc47, Lrrc49,
Lrrc56, Lrrc58, Lrrc61, Lrrc63, Lrrc75b, Lrrc8a, Lrrc8c, Lrrc8e, Lrrcc1, Lrrfip1, Lrrfip2, Lrriq3, Lrrk2, Lrwd1, Lsg1, Lsm1, Lsm10, Lsm11, Lsm12, Lsm14b, Lsm2, Lsm3, Lsm4, Lsm5, Lsm6,
Lsm7, Lsm8, Lsp1, Lsr, Lss, Ltbp3, Ltbp4, Ltbr, Ltn1, Lto1, Ltv1, Luc7l1, Luc7l2, Luc7l3, Lurap1, Ly49s5, Ly6e, Ly75, Lyar, Lyn, Lynx1, Lypla1, Lypla2, Lyplal1, Lyrm1,
Lyrm2, Lyrm4, Lyrm7, Lyrm9, Lyset, Lysmd1, Lysmd2, Lysmd3, Lysmd4, Lzic, Lztfl1, Lztr1, Lzts1, Lzts2, Lzts3, Macf1, Macir, Maco1, Macrod1, Mad1l1, Mad2l1, Mad2l2, Madd, Maea, Maf,
Maf1, Mafa, Mafb, Maff, Mafg, Mafk, Magea14, Mageb16, Maged1, Mageh1, Magi3, Magoh, Magohb, Magt1, Maip1, Mak, Mak16, Malsu1, Malt1, Maml1, Man1a1, Man1a2, Man1b1, Man1c1, Man2a1,
Man2a2, Man2b1, Man2b2, Man2c1, Manba, Manbal, Manea, Manf, Maoa, Maob, Map10, Map1a, Map1lc3a, Map1lc3b, Map1s, Map2k2, Map2k5, Map2k6, Map2k7, Map3k10, Map3k11, Map3k13, Map3k2, Map3k21, Map3k3,
Map3k4, Map3k5, Map3k8, Map3k9, Map4, Map4k1, Map4k2, Map4k3, Map4k4, Map4k5, Map7d1, Map9, Mapk14, Mapk15, Mapk1ip1l, Mapk3, Mapk6, Mapk8, Mapk8ip3, Mapk9, Mapkap1, Mapkapk3, Mapkapk5, Mapkbp1, Mapre1,
Mapt, Marchf2, Marchf3, Marchf5, Marchf6, Marchf7, Marchf8, Marcks, Marcksl1, Mark2, Mark3, Mark4, Mars1, Marveld2, Masp1, Masp2, Mast1, Mast3, Mast4, Mat1a, Mat2a, Mat2b, Matn3, Matr3, Mau2,
Mavs, Max, Maz, Mb21d2, Mbd1, Mbd2, Mbd3, Mbd4, Mbd6, Mbip, Mbl1, Mblac1, Mblac2, Mbnl2, Mboat1, Mboat2, Mbp, Mbtps1, Mcat, Mccc1, Mccc2, Mcee, Mcf2l, Mcfd2, Mcm10,
Mcm2, Mcm3, Mcm3ap, Mcm4, Mcm5, Mcm6, Mcm7, Mcm8, Mcm9, Mcmbp, Mcoln1, Mcrip2, Mcrs1, Mcts1, Mcu, Mcub, Mcur1, Mdc1, Mdfic, Mdh1, Mdh1b, Mdh2, Mdm2, Mdm4, Mdn1,
Mdp1, Me1, Me2, Mea1, Meaf6, Mecr, Med1, Med10, Med11, Med12, Med12l, Med13, Med14, Med15, Med16, Med17, Med19, Med20, Med21, Med23, Med24, Med25, Med26, Med27, Med28,
Med29, Med30, Med31, Med4, Med6, Med7, Med9, Mef2a, Mef2b, Mef2d, Megf10, Megf8, Megf9, Mei1, Meiob, Meis1, Meis2, Melk, Men1, Meox2, Mertk, Mesd, Mest, Metap1, Metap1d,
Metap2, Metrn, Metrnl, Mettl14, Mettl15, Mettl16, Mettl17, Mettl18, Mettl21a, Mettl22, Mettl23, Mettl26, Mettl27, Mettl2a, Mettl3, Mettl5, Mettl6, Mettl9, Mex3a, Mex3b, Mex3c, Mex3d, Mfap1a, Mfap3, Mfge8,
Mfhas1, Mfng, Mfsd1, Mfsd11, Mfsd12, Mfsd13b, Mfsd14a, Mfsd2a, Mfsd4b, Mfsd6, Mfsd6l, Mfsd8, Mgam, Mgarp, Mgat1, Mgat2, Mgat4a, Mgat4b, Mgll, Mgme1, Mgmt, Mgrn1, Mgst1, Mgst2, Mia2,
Mia3, Mib1, Mib2, Mical2, Micall1, Micall2, Micos10, Micos13, Micu1, Micu2, Micu3, Mid1, Mid1ip1, Mid2, Mideas, Midn, Mief1, Mier1, Mier2, Mier3, Mif4gd, Miga2, Mims1, Mims2, Mindy2,
Mindy3, Mink1, Minpp1, Mios, Mipep, Mipol1, Mis18a, Miso1, Mitf, Mix23, Mki67, Mkks, Mkln1, Mknk1, Mknk2, Mkrn1, Mkrn2, Mkrn3, Mks1, Mkx, Mlana, Mlec, Mlf1, Mlf2, Mlh1,
Mlh3, Mllt1, Mllt11, Mllt6, Mlx, Mlxip, Mlycd, Mmab, Mmadhc, Mmd, Mmgt1, Mmp14, Mmp17, Mmp19, Mms19, Mms22l, Mmut, Mn1, Mnat1, Mnmip1, Mns1, Mnt, Moap1, Mob1a, Mob1b,
Mob3a, Mob3b, Mob4, Mocos, Mocs1, Mocs2, Mocs3, Mok, Mon1a, Mon1b, Mon2, Morc3, Morf4l1, Morn2, Mospd2, Mospd3, Mospd4, Mov10, Mpc1, Mpc2, Mpdu1, Mpdz, Mpg, Mphosph10, Mphosph6,
Mphosph8, Mphosph9, Mpi, Mplkip, Mpnd, Mpp2, Mppe1, Mprip, Mpst, Mpv17, Mpv17l, Mpv17l2, Mpzl1, Mpzl2, Mr1, Mras, Mre11, Mreg, Mrfap1, Mrgprx1, Mrm1, Mrm2, Mrm3, Mrnip, Mroh1,
Mrpl1, Mrpl10, Mrpl11, Mrpl14, Mrpl15, Mrpl16, Mrpl17, Mrpl18, Mrpl19, Mrpl2, Mrpl20, Mrpl21, Mrpl22, Mrpl23, Mrpl24, Mrpl27, Mrpl28, Mrpl3, Mrpl32, Mrpl33, Mrpl34, Mrpl35, Mrpl37, Mrpl38, Mrpl39,
Mrpl4, Mrpl40, Mrpl41, Mrpl42, Mrpl43, Mrpl44, Mrpl45, Mrpl46, Mrpl47, Mrpl48, Mrpl49, Mrpl50, Mrpl51, Mrpl52, Mrpl54, Mrpl55, Mrpl57, Mrpl58, Mrps10, Mrps11, Mrps12, Mrps14, Mrps15, Mrps16, Mrps17,
Mrps18a, Mrps18b, Mrps18c, Mrps2, Mrps21, Mrps22, Mrps23, Mrps24, Mrps25, Mrps26, Mrps27, Mrps28, Mrps30, Mrps31, Mrps34, Mrps35, Mrps5, Mrps6, Mrps7, Mrps9, Mrrf, Mrs2, Mrtfa, Mrto4, Msantd2,
Msantd4, Msantd5, Msc, Msh2, Msh3, Msh5, Msh6, Msi2, Msl1, Msl2, Msl3, Msmo1, Msn, Msra, Msrb1, Msrb3, Mst1, Mst1r, Msto1, Msx1, Mt1a, Mt2, Mta2, Mta3, Mtap,
Mtarc2, Mtch1, Mtch2, Mtdh, Mterf1, Mterf2, Mterf3, Mterf4, Mtf2, Mtfmt, Mtfp1, Mtfr1l, Mtfr2, Mtg1, Mthfd1, Mthfd1l, Mthfs, Mtif3, Mtm1, Mtmr1, Mtmr10, Mtmr11, Mtmr12, Mtmr14, Mtmr2,
Mtmr3, Mtmr7, Mtmr9, Mto1, Mtor, Mtpap, Mtpn, Mtr, Mtres1, Mtrex, Mtrf1, Mtrf1l, Mtrfr, Mtrr, Mtss1, Mtss2, Mturn, Mtus1, Mtx1, Mtx3, Muc13, Muc20, Mus81, Mutyh, Mvb12a,
Mvb12b, Mvp, Mx2, Mxd1, Mxd3, Mxd4, Mxi1, Mxra7, Mxra8, Myadm, Mybbp1a, Mybl1, Mybl2, Myc, Mycbp, Mycbp2, Mycl, Mycn, Myct1, Myd88, Mydgf, Myef2, Myg1, Myh10, Myh14,
Myh9, Myl12a, Myl12b, Myl6, Myl9, Mylip, Mylk, Mynn, Myo10, Myo18a, Myo1b, Myo1c, Myo1d, Myo5b, Myo9a, Myo9b, Myof, Myorg, Mypop, Myrf, Mysm1, Myzap, Mzf1, Mzt1, Mzt2,
N4bp1, N4bp2l1, N4bp2l2, Naa10, Naa12, Naa15, Naa20, Naa25, Naa30, Naa35, Naa38, Naa40, Naa50, Naa60, Naa80, Nab1, Nab2, Nabp1, Nabp2, Naca, Nacc1, Nacc2, Nadk, Nadk2, Nadsyn1,
Nae1, Naf1, Naga, Nagk, Naglu, Nagpa, Nags, Naif1, Nampt, Nanos1, Nanp, Nans, Nap1l1, Nap1l3, Nap1l4, Napa, Napb, Napepld, Napg, Naprt, Napsa, Narf, Nars1, Nars2, Nat1,
Nat10, Nat14, Nat2, Nat9, Nav1, Nav2, Naxd, Naxe, Nbas, Nbeal1, Nbeal2, Nbn, Nbr1, Ncald, Ncan, Ncapd3, Ncapg, Ncapg2, Ncaph, Ncaph2, Ncbp1, Ncbp3, Ncdn, Nceh1, Nck1,
Nck2, Ncln, Ncoa3, Ncoa4, Ncoa5, Ncoa7, Ncor1, Ncor2, Ncstn, Ndc1, Ndc80, Ndel1, Ndfip1, Ndfip2, Ndor1, Ndrg1, Ndrg2, Ndrg4, Ndst1, Ndufa10, Ndufa11, Ndufa12, Ndufa13, Ndufa2, Ndufa3,
Ndufa5, Ndufa6, Ndufa7, Ndufa8, Ndufa9, Ndufab1, Ndufaf2, Ndufaf3, Ndufaf4, Ndufaf5, Ndufaf6, Ndufaf7, Ndufaf8, Ndufb10, Ndufb11, Ndufb2, Ndufb3, Ndufb4, Ndufb5, Ndufb6, Ndufb7, Ndufb8, Ndufb9, Ndufc1, Ndufc2,
Ndufs1, Ndufs2, Ndufs3, Ndufs4, Ndufs5, Ndufs7, Ndufs8, Ndufv1, Ndufv3, Nebl, Necab2, Necap1, Necap2, Nectin1, Nectin2, Nectin3, Nedd4, Nedd4l, Nedd8, Nedd9, Neil1, Neil2, Neil3, Nek1, Nek2l1,
Nek4, Nek8, Nek9, Nelfb, Nelfcd, Nelfe, Nemp2, Nenf, Net1, Neu1, Neu2, Neu3, Neurl1b, Neurl2, Neurl3, Neurl4, Neurod4, Neurog1, Nf2, Nfatc1, Nfatc2, Nfatc3, Nfatc4, Nfe2l1, Nfe2l2,
Nfia, Nfic, Nfkb2, Nfkbia, Nfkbib, Nfkbie, Nfkbil1, Nfkbiz, Nfrkb, Nfu1, Nfx1, Nfxl1, Nfya, Nfyb, Ngdn, Ngly1, Ngrn, Nhej1, Nherf1, Nherf2, Nhlrc1, Nhlrc2, Nhlrc3, Nhsl1, Niban1,
Niban2, Niban3, Nicn1, Nid1, Nifk, Nim1k, Nin, Ninj1, Nip7, Nipa2, Nipal1, Nipsnap1, Nipsnap2, Nipsnap3b, Nisch, Nit1, Nit2, Nkap, Nkapd1, Nkd1, Nkd2, Nkiras2, Nkrf, Nktr, Nkx2-5,
Nkx6-1, Nle1, Nlgn2, Nlk, Nln, Nlrc4, Nmbr, Nmd3, Nme1, Nme2, Nme3, Nme5, Nmi, Nmnat1, Nmnat3, Nmrk1, Nmt1, Nmt2, Nnmt, Nnt, Noa1, Nob1, Noc2l, Noc3l, Noc4l,
Noct, Nod1, Nol10, Nol11, Nol6, Nol9, Nolc1, Nomo1, Nono, Nop14, Nop16, Nop2, Nop56, Nop58, Nop9, Nopchap1, Nosip, Notch1, Notch2, Notch3, Nova1, Nova2, Nox4, Npas2, Npat,
Npc1, Npc2, Npdc1, Npepps, Nphp1, Nphp3, Nphp4, Npl, Npm1, Npm3, Npnt, Nppc, Npr1, Npr3, Nprl2, Nprl3, Nptn, Nptx1, Nptx2, Nptxr, Npw, Nqo1, Nr0b2, Nr1d1, Nr1d2,
Nr1h2, Nr1h3, Nr1i3, Nr2c1, Nr2c2ap, Nr2f1, Nr2f6, Nr4a1, Nr4a2, Nr4a3, Nr5a2, Nradd, Nrarp, Nras, Nrbf2, Nrbp1, Nrbp2, Nrcam, Nrdc, Nrde2, Nrg2, Nrg4, Nrgn, Nrip1, Nrip3,
Nrm, Nrp1, Nrp2, Nrros, Nrxn2, Nsa2, Nsd1, Nsd3, Nsdhl, Nsf, Nsfl1c, Nsl1, Nsmaf, Nsmce1, Nsmce2, Nsmce4a, Nsmf, Nsun2, Nsun5, Nsun6, Nt5c, Nt5c3a, Nt5c3b, Nt5dc1, Nt5dc2,
Nt5dc3, Nt5m, Ntaq1, Ntf3, Ntf4, Nthl1, Ntmt1, Ntng2, Ntpcr, Ntrk1, Ntsr2, Nuak1, Nuak2, Nubp2, Nubpl, Nucb1, Nucb2, Nucks1, Nucleolin, Nudcd1, Nudcd2, Nudcd3, Nudt12, Nudt13, Nudt14,
Nudt15, Nudt16, Nudt16l1, Nudt18, Nudt2, Nudt22, Nudt3, Nudt4, Nudt5, Nudt6, Nudt7, Nudt8, Nudt9, Nuf2, Nufip2, Numbl, Nup107, Nup133, Nup153, Nup155, Nup160, Nup205, Nup210, Nup37, Nup42,
Nup43, Nup50, Nup54, Nup58, Nup62, Nup85, Nup88, Nup93, Nup98, Nupr2, Nus1, Nusap1, Nutf2, Nutm1, Nvl, Nwd2, Nxf1, Nxn, Nxpe3, Nxph4, Nxt1, Nxt2, Nynrin, Oaf, Oard1,
Oas1a, Oas1b, Oas2, Oat, Oaz1, Oaz2, Obi1, Ocel1, Ociad1, Ocln, Ocrl, Odad1, Odad3, Odad4, Odc1, Odf2, Odf2l, Ofd1, Ogdh, Ogfod1, Ogfod2, Ogfod3, Ogfrl1, Ogg1, Ogt,
Oip5, Ola1, Olfml2a, Olfml2b, Olfml3, Oma1, Onecut1, Opa1, Opa3, Ophn1, Oplah, Opn3, Optn, Or11g1, Or52a20, Or5af1b, Or6k4, Orai1, Orai2, Orai3, Orc2, Orc3, Orc4, Orc5, Orc6,
Orm1, Ormdl2, Os9, Osbp, Osbp2, Osbpl11, Osbpl1a, Osbpl2, Osbpl5, Osbpl8, Osbpl9, Oscp1, Oser1, Osgep, Osgepl1, Osgin1, Osgin2, Osr2, Ost4, Ostc, Ostf1, Ostm1, Otub1, Otub2, Otud1,
Otud3, Otud4, Otud5, Otud6b, Otud7b, Otulin, Otulinl, Otx1, Ovol2, Oxct1, Oxld1, Oxnad1, Oxr1, Oxsm, Oxsr1, P2rx1, P2rx4, P2ry1, P2ry4, P3h1, P3h2, P3h4, P4ha1, P4ha2, P4hb,
Pa2g4, Pabir1, Pabpc1, Pabpc4, Pabpn1, Pacc1, Pacrgl, Pacs1, Pacs2, Pacsin2, Pacsin3, Padi2, Paf1, Pafah1b1, Pafah1b2, Pafah1b3, Pafah2, Pagr1, Pah, Paics, Paip1, Paip2b, Pak1, Pak1ip1, Pak2,
Pak4, Pak6, Palb2, Pald1, Palm2akap2, Palmd, Pals1, Pals2, Pam, Pam16, Pan2, Pan3, Pank1, Pank2, Pank3, Papola, Papolg, Papss1, Papss2, Paqr3, Paqr4, Paqr6, Paqr7, Paqr8, Paqr9,
Pard3, Pard3b, Pard6a, Pard6b, Parg, Park7, Parl, Parm1, Parn, Parp1, Parp10, Parp11, Parp12, Parp14, Parp16, Parp2, Parp3, Parp6, Parp9, Parpbp, Pars2, Parva, Parvb, Pate-f, Patl1,
Patz1, Pawr, Pax3, Pax6, Pax9, Paxbp1, Paxx, Pbk, Pbld1, Pbrm1, Pbx1_predicted, Pbx2, Pbx4, Pbxip1, Pc, Pcbp2, Pcbp3, Pcbp4, Pcca, Pccb, Pcdh10, Pcdh18, Pcdhgb7, Pcdhgc3, Pced1a,
Pcf11, Pcgf3, Pcgf5, Pcid2, Pck1, Pck2, Pclaf, Pclo, Pcm1, Pcmt1, Pcmtd2, Pcna, Pcnt, Pcnx3, Pcsk2, Pcsk4, Pcsk5, Pcsk6, Pcsk7, Pcsk9, Pctp, Pcyox1, Pcyox1l, Pcyt1a, Pcyt2,
Pdap1, Pdcd10, Pdcd11, Pdcd2l, Pdcd4, Pdcd6, Pdcd6ip, Pdcd7, Pdcl3, Pde10a, Pde11a, Pde12, Pde2a, Pde3b, Pde5a, Pde6d, Pde7a, Pde8a, Pdf, Pdgfa, Pdgfc, Pdgfd, Pdgfra, Pdgfrb, Pdha1,
Pdhx, Pdia3, Pdia4, Pdia6, Pdik1l, Pdk1, Pdk2, Pdk3, Pdlim1, Pdlim2, Pdlim5, Pdlim7, Pdp1, Pdp2, Pdpk1, Pdrg1, Pds5a, Pds5b, Pdss1, Pdss2, Pdxdc1, Pdxk, Pdxkl1, Pdxp, Pdzd11,
Pdzd7, Pdzd8, Pdzd9, Pdzk1, Pdzrn3, Peak1, Pear1, Pebp1, Pecr, Peli1, Peli2, Peli3, Pelo, Pelp1, Per1, Per2, Per3, Perp, Pes1, Pet100, Pex1, Pex10, Pex11a, Pex11b, Pex14,
Pex16, Pex19, Pex2, Pex3, Pex39, Pex6, Pex7, Pfas, Pfdn1, Pfdn2, Pfdn4, Pfdn5, Pfdn6, Pfkfb2, Pfkfb3, Pfkfb4, Pfkl, Pfkm, Pfn1, Pfn4, Pgam1, Pgam5, Pgap1, Pgap2, Pgap3,
Pgbd5, Pgf, Pggt1b, Pgk1, Pglyrp2, Pgm1, Pgm2, Pgm2l1, Pgm3, Pgm5, Pgp, Pgpep1, Pgrmc1, Pgrmc2, Phactr4, Phaf1, Phax, Phb1, Phb2, Phc1, Phc3, Phex, Phf1, Phf10, Phf12,
Phf13, Phf14, Phf20l1, Phf21a, Phf21b, Phf23, Phf3, Phf5a, Phf7, Phf8, Phka1, Phkb, Phkg1, Phkg2, Phlda1, Phlda2, Phlda3, Phldb1, Phldb3, Phlpp1, Phlpp2, Phospho1, Phospho2, Phpt1, Phrf1,
Phtf1, Phtf2, Phyh, Phyhd1, Phyhipl, Pi16, Pi4k2a, Pi4k2b, Pi4ka, Pi4kb, Pias1, Pias2, Pias3, Pias4, Picalm, Pick1, Pid1, Pierce1, Pierce2, Piezo1, Pif1, Piga, Pigb, Pigc, Pigh,
Pigk, Pigl, Pigo, Pigp, Pigs, Pigt, Pigu, Pigv, Pigx, Pigy, Pih1d1, Pih1d2, Pik3ap1, Pik3c2a, Pik3c2b, Pik3c2g, Pik3c3, Pik3cb, Pik3r1, Pik3r2, Pik3r3, Pik3r4, Pik3r5, Pim1, Pim2,
Pim3, Pimreg, Pin1, Pin4, Pink1, Pinlyp, Pinx1, Pip4k2b, Pip4k2c, Pip4p1, Pip4p2, Pip5k1a, Pip5k1b, Pip5k1c, Pipox, Pisd, Pithd1, Pitpna, Pitpnb, Pitpnm1, Pitrm1, Pitx1, Pitx3, Pja1, Pkd1,
Pkd1l1, Pkd2, Pkd2l2, Pkdcc, Pkia, Pkib, Pkig, Pkm, Pkmyt1, Pkn1, Pkn2, Pla1a, Pla2g12a, Pla2g12b, Pla2g15, Pla2g4a, Pla2g6, Plaa, Plaat3, Plaat5, Plac8, Plagl2, Plau, Plaur, Plbd2,
Plcd1, Plcd3, Plcg1, Plcxd2, Pld1, Pld2, Pld3, Pld6, Plec, Plekha1, Plekha3, Plekha5, Plekha7, Plekha8, Plekhb1, Plekhf2, Plekhg2, Plekhg5, Plekhh1, Plekhh3, Plekhj1, Plekhm1, Plekhm2, Plekhm3, Plekho1,
Plekho2, Plekhs1, Plg, Plgrkt, Plin2, Plin5, Plk1, Plk2, Plk3, Plk4, Plk5, Pllp, Plod1, Plod3, Plp2, Plpbp, Plpp1, Plpp2, Plpp3, Plpp5, Plpp6, Plpp7, Plppr1, Plrg1, Pls3,
Plscr3, Plscr4, Plxdc2, Plxna2, Plxna3, Plxnd1, Pm20d2, Pmaip1, Pmel, Pmepa1, Pmf1, Pml, Pmm1, Pmm2, Pmp22, Pmpca, Pmpcb, Pms1, Pms2, Pmvk, Pnisr, Pnkd, Pnkp, Pnma1, Pnma2,
Pnn, Pno1, Pnp, Pnpla1, Pnpla3, Pnpla4, Pnpla6, Pnpla7, Pnpla8, Pnpo, Pnpt1, Pnrc1, Pnrc2, Poc1b, Poc5, Podxl, Pofut1, Pofut2, Pofut3, Pofut4, Pogk, Poglut2, Poglut3, Pogz, Pola1,
Pola2, Polb, Pold2, Pold4, Poldip2, Poldip3, Pole, Pole2, Pole3, Pole4, Polg, Polh, Poli, Polk, Poll, Polm, Polq, Polr1a, Polr1b, Polr1c, Polr1d, Polr1e, Polr1f, Polr1g, Polr1h,
Polr2a, Polr2b, Polr2c, Polr2d, Polr2e, Polr2f, Polr2g, Polr2j, Polr2k, Polr2m, Polr3a, Polr3b, Polr3c, Polr3d, Polr3e, Polr3f, Polr3g, Polr3gl, Polr3h, Polr3k, Polrmt, Pomk, Pomt1, Pomt2, Pon1,
Pon2, Pon3, Pop1, Pop4, Pop7, Por, Porcn, Pot1, Pou2f1, Pou3f3, Pou3f4, Ppa1, Ppa2, Ppan, Ppara, Ppard, Pparg, Ppargc1a, Ppargc1b, Ppat, Ppcs, Ppdpf, Ppfia1, Ppfia4, Ppfibp1,
Ppfibp2, Pphln1, Ppia, Ppib, Ppid, Ppie, Ppif, Ppig, Ppih, Ppil1, Ppil3, Ppil4, Ppil6, Ppip5k1, Ppip5k2, Ppl, Ppm1b, Ppm1d, Ppm1f, Ppm1g, Ppm1h, Ppm1k, Ppm1m, Ppme1, Ppox,
Ppp1ca, Ppp1cb, Ppp1cc, Ppp1r10, Ppp1r11, Ppp1r12a, Ppp1r12b, Ppp1r12c, Ppp1r14b, Ppp1r15a, Ppp1r15b, Ppp1r16a, Ppp1r18, Ppp1r21, Ppp1r2l1, Ppp1r36, Ppp1r37, Ppp1r3b, Ppp1r3c, Ppp1r3d, Ppp1r3g, Ppp1r8, Ppp1r9b, Ppp2r1a, Ppp2r1b,
Ppp2r2a, Ppp2r2d, Ppp2r3a, Ppp2r3b, Ppp2r3c, Ppp2r5a, Ppp2r5b, Ppp2r5c, Ppp2r5e, Ppp3ca, Ppp3cc, Ppp3r1, Ppp4c, Ppp4r2, Ppp4r3b, Ppp4r4, Ppp5c, Ppp6c, Ppp6r1, Ppp6r3, Pprc1, Ppt1, Ppt2, Pptc7, Ppwd1,
Pradc1, Praf2, Prag1, Pram1, Pramef8, Prc1, Prcc, Prcp, Prdm1, Prdm14, Prdm15, Prdm4, Prdm9, Prdx1, Prdx2, Prdx3, Prdx4, Prdx5, Prdx6, Preb, Prelid1, Prelid2, Prelid3a, Prelid3b, Prelp,
Prep, Prepl, Prex1, Prg4, Prickle3, Prim1, Prim2, Prima1, Primpol, Prkaa1, Prkaa2, Prkab1, Prkab2, Prkaca, Prkacb, Prkag1, Prkag2, Prkar1a, Prkar2a, Prkca, Prkcb, Prkcg, Prkch, Prkci, Prkcsh,
Prkcz, Prkd1, Prkd2, Prkd3, Prkdc, Prkra, Prkrip1, Prkx, Prlhr, Prmt1, Prmt2, Prmt3, Prmt5, Prmt7, Prmt9, Prnp, Prob1, Proc, Proca1, Procr, Prodh1, Prodh2, Prokr1, Prokr2, Prorp,
Prorsd1, Pros1, Proser1, Proser2, Proser3, Proz, Prpf18, Prpf19, Prpf3, Prpf31, Prpf38a, Prpf38b, Prpf39, Prpf4, Prpf40a, Prpf4b, Prpf6, Prpf8, Prps1, Prps1l3, Prpsap1, Prpsap2, Prr11, Prr12, Prr13,
Prr14l, Prr15, Prr3, Prr33, Prr7, Prrc1, Prrc2a, Prrg1, Prrg2, Prrg4, Prrt2, Prrt4, Prss21, Prss8, Prtfdc1, Prune1, Prxl2a, Prxl2b, Prxl2c, Psap, Psat1, Psd4, Psen1, Psen2, Psenen,
Psip1, Pskh1, Psma1, Psma2, Psma3, Psma4, Psma5, Psma6, Psma7, Psmb1, Psmb2, Psmb3, Psmb4, Psmb5, Psmb6, Psmb7, Psmb8, Psmb9, Psmc1, Psmc2, Psmc3, Psmc3ip, Psmc4, Psmc5, Psmc6,
Psmd1, Psmd10, Psmd12, Psmd13, Psmd14, Psmd2, Psmd3, Psmd4, Psmd5, Psmd6, Psmd7, Psmd8, Psme1, Psme2, Psme3, Psme3ip1, Psme4, Psmg1, Psmg2, Psmg3, Pspc1, Psph, Psrc1, Pstk, Pstpip2,
Ptar1, Ptbp1, Ptbp2, Ptbp3, Ptcd1, Ptcd2, Ptcd3, Ptch1, Ptch2, Ptdss1, Ptdss2, Pten, Pter, Ptgds, Ptger3, Ptger4, Ptges, Ptges2, Ptges3, Ptges3l, Ptges3l1, Ptgfr, Ptgir, Ptgr2, Ptgr3,
Ptk2, Ptma, Ptms, Ptov1, Ptp4a1, Ptp4a2, Ptpa, Ptpdc1, Ptpn1, Ptpn11, Ptpn12, Ptpn13, Ptpn14, Ptpn18, Ptpn2, Ptpn21, Ptpn23, Ptpn3, Ptpn4, Ptpn6, Ptpn9, Ptpra, Ptprf, Ptprj, Ptprk,
Ptprm, Ptprn2, Ptprr, Ptprv, Ptprz1, Ptrh1, Ptrh2, Ptrhd1, Pts, Pttg1, Puf60, Pum1, Pum2, Pura, Purb, Purg, Pus1, Pus10, Pus7, Pusl1, Pvr, Pwp1, Pwp2, Pwwp2a, Pwwp2b,
Pxdc1, Pxk, Pxmp2, Pxmp4, Pxn, Pxt1, Pxylp1, Pycard, Pycr1, Pycr2, Pycr3, Pygb, Pygl, Pygo1, Pygo2, Pym1, Pyroxd1, Pyroxd2, Pyurf, Pzp2, Qdpr, Qki, Qng1, Qpctl, Qprt,
Qrich1, Qrsl1, Qser1, Qsox1, Qsox2, Qtgal, Qtrt2, R3hcc1l, R3hdm1, R3hdm4, Rab10, Rab11a, Rab11b, Rab11fip1, Rab11fip2, Rab11fip3, Rab11fip5, Rab12, Rab13, Rab14, Rab15, Rab17, Rab18, Rab1a, Rab20
